Organism: Homo sapiens
Source: Enrichr library Rummagene kinases
Set type: gene sets mined from supplementary tables of open-access papers
Resource: https://rummagene.com/

Genes (40):
- BRAF (B-Raf proto-oncogene, serine/threonine kinase)
- BRCA1 (BRCA1 DNA repair associated)
- BRCA2 (BRCA2 DNA repair associated)
- BRD4 (bromodomain containing 4)
- BRIP1 (BRCA1 interacting DNA helicase 1)
- BTG2 (BTG anti-proliferation factor 2)
- BTK (Bruton tyrosine kinase)
- BUB1B (BUB1 mitotic checkpoint serine/threonine kinase B)
- CASP8 (caspase 8)
- CBL (Cbl proto-oncogene)
- CBLB (Cbl proto-oncogene B)
- CCND1 (cyclin D1)
- CCNE1 (cyclin E1)
- CD74 (CD74 molecule)
- CDA (cytidine deaminase)
- CDC73 (cell division cycle 73)
- CDH1 (cadherin 1)
- CDK10 (cyclin dependent kinase 10)
- CDK12 (cyclin dependent kinase 12)
- CDK4 (cyclin dependent kinase 4)
- CDK6 (cyclin dependent kinase 6)
- CDK8 (cyclin dependent kinase 8)
- CDKN1A (cyclin dependent kinase inhibitor 1A)
- CDKN1B (cyclin dependent kinase inhibitor 1B)
- CDKN1C (cyclin dependent kinase inhibitor 1C)
- CDKN2A (cyclin dependent kinase inhibitor 2A)
- CDKN2B (cyclin dependent kinase inhibitor 2B)
- CDKN2C (cyclin dependent kinase inhibitor 2C)
- CEBPA (CCAAT enhancer binding protein alpha)
- CEP57 (centrosomal protein 57)
- CHD4 (chromodomain helicase DNA binding protein 4)
- CHEK1 (checkpoint kinase 1)
- CHEK2 (checkpoint kinase 2)
- CREBBP (CREB binding lysine acetyltransferase)
- CRKL (CRK like proto-oncogene, adaptor protein)
- CSF1R (colony stimulating factor 1 receptor)
- CTCF (CCCTC-binding factor)
- CTLA4 (cytotoxic T-lymphocyte associated protein 4)
- CTNNB1 (catenin beta 1)
- CUL3 (cullin 3)

Set: PMC9054482-1498053.f1.docx-3-BMPR1A BMPR1A
Study: PMC9054482
